MDA-MB-231
Homo sapiens, Harmonizome dataset Klijn et al., Nat. Biotechnol., 2015 Cell Line Gene Expression Profiles

Set type: cell line
Association: gene-cell line associations by differential expression of gene across cell lines
Measurement: gene expression by RNA-seq

High expression (395):
PLP2, C6orf52, DNAJB6, ERMARD, PPP2R5D, RPL7L1, EVI5, LOC100129033, CLDND1, TTC12, DNMBP, PPIL1, SRPK1, DNMBP-AS1, NIBAN2, CYTOR, GPR68, MTCH1, CLIC1, MEA1, STK38, SLC37A2, WDR1, EHD1, FANCE,
ZBED5-AS1, MORC4, PIGY, GBP3, OTUB2, HSPA8, RNF8, IGFBP4, BIRC2, ENPP1, MAPK14, CENPQ, BRPF3, ADORA2B, RRP36, KCTD20, ESAM, BYSL, MIR3656, ZFYVE28, MRPS10, OGFRL1, SLC25A24, DNTTIP2, STAMBPL1,
CGAS, SMURF2, ZFAND3, RBPJ, PAK1IP1, ABHD5, MRPL14, CAPN2, PEX6, RAPH1, TOMM6, HBEGF, EXOSC9, FBXL5, NUDCD1, SMIM29, CSF1, NOL7, MED20, NKIRAS1, BEND7, SRF, GCNT2, STPG4, GPAT2,
PGBD1, CPOX, RUFY2, CYP20A1, HRH1, ARF6, ZNF584, TRAPPC4, PCNX4, ELOVL6, GMFB, ANTXR2, TBCC, RBL1, NT5E, S100A6, BCL2L1, MICAL2, CDC42EP2, SH3GLB1, ZDHHC16, MED17, MCFD2, SYNJ2, DNAJC9,
CAPN11, TAF8, RGS10, ANKRD13C, SLF2, ERLIN1, MAP7D3, MYEOV, BSX, CSGALNACT2, SLC39A10, SMIM13, CHMP3, ZZZ3, TRAM2, ADGRE5, BUD13, LOC257396, CTSW, CFP, ARF4, HIVEP3, SNX19, ZNF76, PPP1R18,
HSPA5, MCMBP, POLE2, RAP1GDS1, ATP10D, ILK, C6orf89, RNF103-CHMP3, UBE2A, RABGEF1, AXL, TTC38, PBDC1, PTPRJ, GLTP, CD82, FOSL1, LRR1, ZPR1, MIR22, TNFSF12, SPIN2A, ACO1, MCUR1, RIPK1,
FAHD2CP, RTCA, ZNF175, SNAPC1, NOP14-AS1, NRP1, SLC31A2, TRIM8, DCTD, MRPL17, NFKBIE, EXOC2, F2RL1, SLC20A1, ZC3H12C, CDCP1, PXK, CCN1, TDP1, PGM2, IER3, DPYD, NR2C2AP, PCGF6, SOAT1,
UBE3C, EVI5L, DDX10, DERL2, BAG2, MIR4435-2HG, CATSPER1, TOGARAM2, DEK, SLC29A1, ZNF792, RBM3, NBPF11, CLGN, HPCAL1, TSC22D1, FYRD1, NCEH1, MSANTD3, NKX3-1, TARS1, HLA-A, PODXL, MIR3605, TNFSF10,
SEC31A, CUTA, NOP14, S100A5, GPAT3, ACSL5, RXRB, CMTR1, GTF2IRD1P1, POC1A, TOMM34, ARL2, MRPL2, ZC3H14, OARD1, CCDC82, CNN3, SAP30L-AS1, PRSS23, SEC22C, BTN2A1, PRIM2, GAS2L1, TBCEL, ZNF702P,
IFIT5, RUFY1, EIF6, MED31, NSRP1, ZSCAN26, CTNNAL1, ATP2B1, PTPN12, SDAD1, MICA, WDHD1, OSGEP, TMEM116, FRMD6, CALR, CCNA2, ANXA5, BAD, PLRG1, E2F7, EMP3, AP1M1, TRMT5, SEPTIN11,
S100A3, RAB28, MIR4641, DCLRE1B, TFE3, ABRAXAS1, ZEB1, ACSL4, CILK1, PTCHD3P1, ZW10, GALNT10, PALM2AKAP2, NHERF2, HMGN4, RPL13AP20, TOR1B, CDC5L, PLAUR, BBX, BUB3, SURF4, IKBIP, CTBS, LMLN,
ANO10, SLC39A13, GBP1, SIX1, UROD, PAFAH1B2, BBS7, UROS, NBPF15, PHF1, SLC49A3, CORO1C, AATF, FKBP1A, ABHD16A, PRKAG2, RPP30, LOC440600, CIDECP1, PTPN21, MIR4754, TBC1D22B, VPS26A, MICB, CCNJL,
SYT2, RGMB, SPIN2B, UQCC1, MMP14, ETV1, CD99L2, TRIP10, GSTO1, XKR9, OTUD4, EIF2B3, MFSD8, ODF2L, MASTL, BCAR3, BAP1, ADAM8, NAGS, TCF19, CENPU, SPRY4, PUM3, LSM6, VAMP4,
GNAI3, UBR2, C3orf18, C9orf40, CHST11, EXT1, ABCE1, MAGI1, C6orf47, OPHN1, STK40, ARL2-SNX15, MIR497HG, CYP2U1, LSM2, AMIGO1, HYLS1, TRAF1, SERTAD1, CGRRF1, EIF1AD, ABCF1, C11ORF48, RPGRIP1, SNX7,
C11orf58, ABCD4, RIC8A, NECTIN3, HYOU1, OPTN, LY6G5C, CDH4, H1-4, PRPF4, MCM3, TBXAS1, MCM10, CHIC2, IGFBP7, RLIG1, SPATA9, TFAP2E, SERPINB9, FARS2, RPL36AL, NAA15, MAP4K4, NAMPT, LSMEM2,
DYNC1LI1, COQ4, MARCHF3, GFPT2, TMEM165, BACC1, ZNF185, BANF1, DENR, CHST15, CLTA, PPP1R15A, MND1, RHEB, TRERF1, POLE3, GSTZ1, MKKS, DR1, DUSP7

Low expression (550):
NDUFB9 SLC19A1 HOMEZ MIR637 KBTBD8 NSMCE2 H3C4 DRC1 SNORA53 PRR5-ARHGAP8 MT-CO1 BOLA2B SRP14-DT LOC100507501 MPPE1 TIA1 SLC16A1 GPR179 GUSBP2 PELP1 LEAP2 CNTLN ADCK1 MSI2 CIB2
TOB1-AS1 NRG4 MGC15705 RGS11 WDR59 MEIOB H2AC7 GSK3B IFT122 ZXDC MIR4461 SNORD59B MT-ND4L KLHL9 METTL22 NKPD1 KICS2 SNORA71E SRGAP3 HMMR TPI1P2 ITGAL EIF1B-AS1 WASHC5 SOS1-IT1
CKMT2 RNF139 CIDEB SNORA75 WDR4 OLMALINC SPNS1 SNAPC3 ANGEL1 TMLHE NF1 RAB11FIP4 RNASEH1 SNORA29 FCSK SQLE MTREX STON2 FBXO15 XRCC1 NF2 ZFP64 PPIL2 H2BC8 SPARCL1
LAGE3P1 TKFC TMEM242 ARID1B TRIM46 TMEM59L LOC100507395 SKIC8 ZNF213 PREPL CEP68 TMCC1 KDM4C PCP2 FOCAD CDH26 SLC15A2 KLHL13 CBS AHSA2P NKD2 MON1B DNAH3 TRIM66 MALAT1
MRPS21 ADCY5 TAMALIN MMP25 TUT1 GSE1 ZNF768 AGBL5 LOC642361 UBFD1 PARN STK11IP ACAD10 TYW2 RANBP10 FEZ1 HELZ GRIK5 ATG4B SNORD119 BCKDHA CLK3 ANP32A-IT1 HEXA-AS1 PLPP6
RSRP1 NPIPA1 SUDS3 LOC100630918 TAF12 MPL FLJ44635 PIK3R4 SBSPON ID2-AS1 PLEKHG1 RNF157-AS1 RNF44 LOC100127974 LINC01089 KLRG1 ZNF12 SMIM45 CHD4 GAK YPEL1 KAT8 ZNF263 GPR75-ASB3 MTAP
TRIM17 LOC648987 TNFRSF13C PDXDC1 GPM6B ANKZF1 POLQ USP2 KIAA1614 ABCA12 ASB3 CSAD ZDHHC21 INTS1 PTPRN COQ5 DRC2 GTF3C2 ZNF638-IT1 ZNF638 FASTKD1 ZSCAN12P1 DTX4 GABARAPL2 KATNAL2 SNORD63
RRN3 UBXN2B ATP5PO GJC1 LPAR6 SCARNA16 SNORD103B D2HGDH NOP9 H2BC7 GCNT7 IGFALS SLC3A1 PRPH SNORD103A SLC60A1 AUTS2 RPL32P3 KDM4A TATDN1 LOC100507419 MIR658 TRAPPC6A EFCAB12 KANSL1L
CAPN10 CYB5D1 MT-TG ARVCF KIAA0040 SCARNA15 SPICE1 RBAK SYCE1L MT-TY METTL26 MT-TK RPE SNORD59A ARRDC3-AS1 KMT5C LOC100506354 RBBP4 NPIPB11 NAA60 MYO1G GIGYF2 RPS20 CENPH SAXO4
SMIM5 EYA3 MT-TC SMPD5 ERMP1 CPT2 LOC100289097 UBL7-DT GRHL3 THAP7-AS1 PRODH PRR5 LOC283788 SLC16A1-AS1 MYLK3 GPX2 CCNL1 ZNF652 C10orf143 NOP53 RAG1 NIPSNAP1 LOC100507577 C15orf62 POU2F1
PDZD4 DNAJC3-DT PPP1R21 CRYGS PCCA LINC01816 AKAP13 KLHDC4 MPV17 RBL2 CHEK2 MT-TN SNORA5A SLC67A2 ZMYM2 CHRNB2 DTNB LINC00265 TOP3B EEFSEC SACK1E INO80D NDUFAF7 MTHFD2 NPIPA3
C19orf38 LOC644762 NETO2 VPS13D CD101 GEN1 TM2D3 HELB SHPRH VPS8 ZNF207 CMA1 ZNF500 ID2 DHX38 TMEM266 ARSA TOB1 MIR600 PPFIA3 BRD1 RERE RNR2 MRTFB ZNF747
LOC100129216 LOC100132731 SNORD18A PBLD LOC643072 PHKG2 BCDIN3D BEGAIN CHKB LOC283922 NCOA2 BRD10 CTAGE7P ZNF213-AS1 SNORA50A ALPK3 UQCRC2 AARS1 LCMT1 CALML4 ZSCAN2 CDK18 JMJD7-PLA2G4B GTF3C3 FAM117B
TP53TG1 CCNG1 SMG1P2 SYNC LOC100131347 CYP3A5 POLB CCER2 ZNF687 FBXL19 PHGDH MBD6 BMP8A SNORD42A ATMIN ZFP62 ITFG2 LINS1 BCDIN3D-AS1 BIRC6 MT-CO2 HAP1 PARVB LOC100130548 ZNF200
GDPD3 CLYBL THBS3 RPS2 TULP4 CELF3 RAPGEFL1 B4GALT4 ZNF740 CARMIL3 GABPB1-AS1 PDXDC2P SHF QPRT CLDN20 MEGF11 TEKT4P2 SNX4 COX4I1 PMS2P1 ABCC11 SMO HMGCS1 SLC2A11 TINCR
IGFBP2 CNN1 AEBP1 SPAST PER1 ZC3H6 LRRC74BNL VPS13C NPIPB4 CIRBP-AS1 RCC2 FAM117A CPSF1 PLA2G6 LOC100128077 RELCH ELMO3 HCST CYP2D6 ANKRD13C-DT PASK XPC LAT EMID1 GK5
ETAA1 MAN2C1 PCCB ACAD11 SNURF ATAD2B CHCHD5 LINC01004 MKRN2OS FBRSL1 COQ8B FAM227A SNRPN PSD TXNDC11 MICAL3 ACSF3 NME9 SNHG11 IQCB1 AAAS UBR3 MTERF4 LOC100133331 PVRIG
LINC01176 TLE6 MIR3176 FAT2 ZNG1B SNN DNAH17 GATM ADA DLL3 RCL1 SPG7 DEPDC5 TAF1C LOC100652758 MEGF8 ANKRD23 DMAC1 TMC3 DGCR6 VILL MST1P2 RRN3P3 WDR81 TARBP1
PILRB SLC11A1 NAGPA-AS1 NPIPB3 NECTIN4 HYKK ZNF154 RNF157 SOCS7 DUSP19 FSAF1 SH2B1 HP11026 NPIPA2 KDM6B SRRM2 MIR570HG GTF3C2-AS1 ATXN2L SFT2D3 UFL1 MFSD11 RNF187 ST20-MTHFS EFNA3
HERC2P10 SLFNL1 INPP5B OTX1 PCBP1-AS1 PATZ1 BCLAF1 BTG2 CACNB3 CATSPER2P1 C17orf100 SPSB3 ANKRD10 HERC1 PIK3C2B ZNF773 ZBTB32 MT-TT KANSL1 MYSM1 CCDC87 EBPL PRKD2 SIAH1 WNK2
CYP27B1 GSDMB TUBGCP6 LNX2 MTHFS SPEN-AS1 TTYH1 MIR630 CNOT11 KRTCAP3 TRIM62 CHCHD7 TET3 CLIP3 MIR600HG SNRPGP15 TERF1 DNASE1 SETD1A CNNM4 SMIM19 DNAJC12 EBLN2 NR4A1 LRFN1
COQ7 HIC2 MT-ND5 DDX17 VPS39 ASRGL1 EIF2AK3 PLPBP AMOT FAM184B GPT ST13 PEX13 BOLA1 LARGE2 BICDL1 MEX3C ANXA2R IRAK1BP1 MT-TP CDK20 CATSPER2 KATNIP AGO1
